arterial calcification of infancy
Saccharomyces cerevisiae S288C, Alliance of Genome Resources disease annotations

A vascular disease that is characterized by generalized calcification of the arterial internal elastic lamina, leading to rupture of the lamina and occlusive changes in the tunica intima with stenosis and decreased elasticity of the vessel wall.

Identifier: DOID:0050644
Synonyms: GACI; generalized arterial calcification in infancy; generalized arterial calcification, of infancy; idiopathic infantile arterial calcification; IIAC; infantile arteriosclerosis
Parent terms: is a artery disease; is a Vascular Calcification
Evidence codes: IEA electronic annotation

Associated genes (4):
- BPT1 (ATP-binding cassette bilirubin transporter BPT1): implicated via orthology, IEA based on ABCC6 (Hsa)
- NPP1 (nucleotide diphosphatase/phosphodiesterase NPP1): implicated via orthology, IEA based on ENPP1 (Hsa), Enpp1 (Mmu)
- NPP2 (nucleotide diphosphatase/phosphodiesterase NPP2): implicated via orthology, IEA based on ENPP1 (Hsa), Enpp1 (Mmu)
- YCF1 (ATP-binding cassette glutathione S-conjugate transporter YCF1): implicated via orthology, IEA based on ABCC6 (Hsa)
